GO term: centriole-centriole cohesion
Species: Homo sapiens
Database: Gene Ontology annotations
Description: The cell cycle process in which the two centrioles within a centrosome remain tightly paired.
Identifier: GO:0010457
Parent terms: is a cell cycle process; part of centrosome cycle
Aspect: biological process
Evidence codes: IBA biological aspect of ancestor; IDA direct assay; IEA electronic annotation; IGI genetic interaction; IMP mutant phenotype; ISS sequence or structural similarity

Genes annotated directly (13):
- RTTN (rotatin): involved in, IBA
- CROCC (ciliary rootlet coiled-coil, rootletin): involved in, IMP PMID:24554434
- CEP44 (centrosomal protein 44): involved in, IMP PMID:31974111; IBA
- CEP250 (centrosomal protein 250): involved in, IMP PMID:11076968; IMP PMID:18851962; IMP PMID:23213374; IMP PMID:24554434; 1 more
- SGO1 (shugoshin 1): acts upstream of or within, IMP PMID:18331714 | involved in, IDA PMID:18331714; IBA; IEA
- KIF3A (kinesin family member 3A): involved in, ISS
- NIN (ninein): involved in, IMP PMID:23213374
- CCDC102B (coiled-coil domain containing 102B): involved in, IMP PMID:30404835
- CEP135 (centrosomal protein 135): involved in, IMP PMID:18851962
- CEP68 (centrosomal protein 68): involved in, IMP PMID:24554434
- CNTLN (centlein): involved in, IMP (has input CEP250; has input CEP68) PMID:24554434; IBA
- DCTN1 (dynactin subunit 1): involved in, IMP PMID:23386061
- ODF2 (outer dense fiber of sperm tails 2): involved in, IGI with CEP128 PMID:23213374; IGI with CNTRL PMID:23213374; IGI with CEP250 PMID:23213374
